cargo receptor activity
Homo sapiens, miEAA, miRPathDB GO Molecular function mature

microRNAs (2):
hsa-miR-335-5p hsa-miR-29b-3p
